Gene set: RUNX1
Species: Homo sapiens
Database: Harmonizome dataset Pathway Commons Protein-Protein Interactions
Description: runt-related transcription factor 1. Core binding factor (CBF) is a heterodimeric transcription factor that binds to the core element of many enhancers and promoters. The protein encoded by this gene represents the alpha subunit of CBF and is thought to be involved in the development of normal hematopoiesis. Chromosomal translocations involving this gene are well-documented and have been associated with several types of leukemia. Three transcript variants encoding different isoforms have been found for this gene. [provided by RefSeq, Jul 2008] (NCBI Entrez Gene Database, 861)
Link: http://www.ncbi.nlm.nih.gov/gene/861
Set type: interacting protein
Association: protein-protein associations from low-throughput or high-throughput protein-protein interaction data
Measurement: association by data aggregation

Genes (593):
ABCA1, ABCA9, ABCB1, ABRA, ACACA, ACACB, ACIN1, ACP3, ACTC1, ACTG1, ACTL6A, ADAMTS20, ADIPOR1, ADNP, AFAP1, AGK, AGPAT1, AGPS, AHNAK, AHNAK2, AIFM1, AIFM2, AJAP1, AKAP8, AKAP8L,
ALPK3, ANLN, ANXA2, AP4B1, APOA1, APOL1, AR, ARFGAP1, ARG1, ARID4B, ARID5B, ATAD2, ATG2B, ATM, ATP2A3, ATP5F1C, ATP5MF, ATP5PO, ATP6V1D, BAG2, BAHCC1, BAZ1B, BAZ2A, BCL11B, BCLAF1,
BDH1, BICRA, BPTF, BRD10, BRWD1, BUB1, C3, C4A, CACNA1G, CAD, CALCOCO2, CALD1, CALM1, CALU, CAMK2D, CAVIN1, CAVIN3, CBFA2T2, CBFA2T3, CBFB, CBX1, CBX3, CBX8, CCM2L, CCND1,
CCND2, CCND3, CCT3, CCT4, CDC26, CDC42EP1, CDK1, CDK2, CDK5RAP2, CDK6, CDV3, CDYL, CEBPA, CEBPB, CEBPZ, CENPV, CEP170, CEP55, CFAP91, CFL1, CHAF1B, CHCHD3, CHD3, CHD4, CKAP4,
CLEC11A, CLPB, CLSTN1, CNOT11, CNOT4, CNTN5, COPRS, CPSF2, CPT1A, CREBBP, CROCC, CSF1, CSF1R, CSMD2, CTBP1, CTBP2, CTNND1, CTPS1, CTR9, CYBA, CYC1, CYP2U1, DACT1, DDX17, DDX20,
DDX24, DDX27, DDX47, DDX51, DENND3, DENND6B, DHX58, DICER1, DIP2B, DIRAS2, DKC1, DNAH8, DNAJA1, DNAJA2, DNAJA3, DNAJB11, DNAJB12, DNAJB2, DNAJB6, DNMT1, DNTTIP2, DPM1, DUSP15, DYNC1LI1, DYNLRB1,
EBNA1BP2, ECSIT, EEF1G, EFNA2, EHHADH, ELAVL1, ELF2, ELF4, ELFN1, EP300, EP400, EPC1, ERBIN, ERC1, ERLIN2, ERP44, ETS1, ETV3, ETV5, ETV6, EXOSC1, FAF2, FAM117B, FANCM, FASTKD1,
FERMT3, FHL2, FLNA, FN1, FOS, FOSL1, FOSL2, FOXC2, FOXP1, FOXP3, FRMD6, FRMPD4, FZD10, FZR1, GABRR1, GANAB, GATA3, GCFC2, GCN1, GEMIN2, GEMIN4, GEMIN5, GFPT1, GPR158, GSK3B,
GTF3C4, H1-1, H1-10, H2AC4, H2AZ1, H2BC14, H3-3A, H3C2, HADHB, HBB, HCFC2, HDAC1, HDAC11, HDAC2, HDAC3, HEATR1, HHIP, HIPK1, HIPK2, HIRA, HJURP, HK1, HLA-DMA, HNRNPC, HOXA10,
HOXB5, HSD17B12, HSD17B4, HSPA1B, HSPB1, HUWE1, IGF2BP2, IGF2BP3, IGHG1, IGHM, IGKC, IK, IKZF1, IL16, IL1B, IMMT, INSM1, ITGAL, JUN, KALRN, KANK2, KARS1, KAT6A, KAT6B, KCNG3,
KDM1A, KIAA0319, KIF12, KIF20B, KLF10, KMT2A, KRT1, KRT9, LBX2, LCN12, LDB1, LGALS1, LGALS7B, LIMS1, LMNA, LOX, LRP1B, LUZP1, LYL1, MAGEB10, MAGI1, MAIP1, MAP1A, MAP3K1, MAP3K5,
MAP3K7, MAP7D1, MAPK1, MAPK3, MAST4, MATN4, MAX, MBD3, MCCC2, MCF2L2, MCM4, MCTP2, MDN1, MED12L, MFHAS1, MIB1, MIDEAS, MLF2, MRGBP, MRPL14, MRPL53, MRTFA, MSH6, MTRF1, MUC3A,
MUC5AC, MYC, MYCBP2, MYO18A, MYO1D, MYOD1, MZT2B, NABP2, NAIP, NAV3, NCOR1, NCOR2, NDUFA10, NDUFAF3, NDUFS2, NFIL3, NOMO2, NONO, NOP2, NOP56, NOTCH1, NPC1L1, NPR1, NPTX2, NR4A2,
NRDC, NUP133, NUP153, NUP85, NUP93, NUP98, OBI1, OBSCN, OPA1, OPHN1, OR5H6, OTUD4, P3H1, PADI2, PALD1, PAPPA, PAX5, PAXBP1, PBRM1, PCBP2, PDCD11, PDHA2, PDLIM4, PDLIM7, PDS5B,
PES1, PFDN2, PGD, PHF20, PHF6, PHIP, PHLDB2, PITX2, PKM, PLA2G4A, PLEKHH1, PLOD2, PML, PNN, POLG, POLR2A, POLR2B, POLR3A, POP4, PPA2, PPAN, PPIP5K2, PPP2R3B, PPP6R1, PPP6R3,
PREX2, PRG4, PRKAR1B, PRKDC, PRMT1, PRPF6, PRR11, PRRC2A, PSMA3, PSMC1, PSMD2, PTBP1, QPCTL, RAB11FIP5, RAD50, RAG1, RALGAPA1, RARA, RARS1, RB1, RBFA, RBFOX2, RBM10, RBM12B-AS1, RBM14,
RBM22, RBM28, RBM34, RBM39, RBMS2, RBPJ, RCN1, RCN2, RCOR1, RCOR2, RFC4, RFX7, RIF1, RIMS2, RNF130, RPL13, RPL26L1, RPP30, RPRD2, RPS16, RPS2, RPS21, RPS27L, RRM1, RRP12,
RRP1B, RSF1, RUNX1T1, RUNX2, RUVBL1, SACS, SAMD9L, SAP30, SBNO2, SDF2L1, SDF4, SDHA, SEC11C, SEC16A, SERPINH1, SETX, SF3A1, SF3B2, SGO2, SH3BP4, SH3RF1, SHANK2, SHE, SIAH1, SIN3A,
SIPA1L3, SKIL, SLC25A10, SLC25A42, SMAD1, SMAD2, SMAD3, SMAD4, SMAD5, SMARCA2, SMARCA4, SMARCA5, SMARCB1, SMARCC1, SMARCE1, SMC1A, SMC3, SMC4, SMC6, SMN2, SMTN, SMYD4, SNRPD2, SNRPF, SNW1,
SNX19, SON, SOX2, SP1, SPATA31H1, SPEN, SQOR, SRP9, SRRM2, SSBP1, SSBP2, SSBP3, SSBP4, SSR1, SSRP1, ST6GALNAC6, STAG1, STUB1, SUCLG1, SUCLG2, SUGT1, SUPT16H, SUV39H1, SYNE1, SYNE2,
TAF2, TAFAZZIN, TAL1, TBL2, TCF12, TCF3, TCF4, TDG, TDP1, TENM2, TEX2, TF, TFAM, TFIP11, THRAP3, TIAM1, TKT, TLE1, TLE2, TLE5, TMEM131L, TMPRSS11A, TNFRSF18, TNPO1, TNR,
TNS2, TP53, TPH1, TPP1, TRABD2A, TRAF6, TRAK1, TRAP1, TRIM21, TRIM33, TRPM1, TRRAP, TSN, TTC27, TTF2, TUBA4A, TUBB3, TUBB6, TUFM, TXN, UBA1, UBA52, UBC, UBE2L6, UBR5,
UBTF, UQCRFS1, USP10, USP36, USP48, UTP14A, UTP18, UTP4, UTP6, UXT, VDR, WDFY3, WDR33, WDR36, WDR74, WIPF1, WRNIP1, WWTR1, XAB2, XKRX, XYLT1, YAF2, YAP1, YBX1, YBX2,
YBX3, YEATS4, YLPM1, ZBTB18, ZBTB40, ZC3H18, ZC3H7B, ZFHX3, ZFR, ZMYM2, ZNF106, ZNF326, ZNF354B, ZNF541, ZNF586, ZNF703, ZNF740, ZZEF1
